# ZNF512 (zinc finger protein 512)

Organism: Homo sapiens
Source: ChEA3 tissue library, fibroblast
Content: genes co-expressed with the factor in samples of this tissue

Co-expressed genes (300):
CCNG1, PAICSP6, LDHB, NIPSNAP1, LANCL1, DIPK1B, SLAIN1, DZIP3, HNRNPC, CNBP, HSD17B4, ACO2, ZNF770, RP1-161C16.1, MATR3, RP11-119F7.3, CYFIP2, OGDHL, ATP5F1B, INTS8, LSP1P3, SF3B1, SNX2, HOOK1, RBBP4,
ZNF711, BEX2, ZBBX, POU2AF3, ST13, KDM5B, RPS3AP53, DACH1, SEPTIN3, GPBP1, HACD3, CDS1, PFN2, NAP1L2, SRP9, SMARCA5, SNRPN, DENND11, GRK3, AZIN1, RP3-343K2.4, RPRD1A, ENHO, DDX5, LRBA,
SQLE, RWDD3, ABLIM1, GPR27, CKMT1A, ZNF608, KIF5A, CKMT1B, KDM1A, HMGCS1, HMGN1, EIF3E, GOLGA2P7, RRM2B, RMND5A, FAM169A, TLE1, IFT27, ATP6V0E2, RP5-862P8.2, RPL15, ARL5B, ZNF146, CTNNB1, HDAC2,
NUP133, LTA4H, EIF3L, RSL24D1P5, TXLNG, U2SURP, IDI1, SYT1, BEX4, MSMO1, AASDHPPT, DDX17, PARP1, MDH1, ZNF678, PODXL2, BRSK2, MYSM1, LRATD2, RPL5, UQCRC2, THYN1, POLR1D, ALS2, TET1,
RIMS4, PPM1E, SMARCAD1, GULP1, ZRANB2, PPT1, SLC30A9, CKB, PRKCI, AGTPBP1, TC2N, HSDL1, ACSL3, PNMA8A, NELL2, CDY4P, MEX3A, CDC123, ATP8A1, KIF1A, DUS4L, SNN, IGF2BP3, PCDHAC1, NPM1,
CA11, ZKSCAN2, NFE2L3, UBXN2B, COG6, ADAM22, NAP1L1, SET, JMJD1C, COX6A1, MED12L, TOP2B, LAPTM4B, MARCKSL1, TFG, HPCAL4, SUB1, B3GALT2, FBXL21P, NRN1L, ANKRD46, ZFAND6, EIF3M, RAC3, CRMP1,
EPB41, RALGPS1, RNF138, POLR2B, PHF3, FNBP1L, ZMYM2, MAP7, AKAP8L, DCP2, RPS2, WDR75, EXOC2, DOCK3, PHF6, RPL4, CCDC117, EEF1G, SLC25A3, RPS3A, RIMKLB, MKRN1, EXOC6B, XRCC6, KRT8P39,
PEBP1, KLHL23, AP1G1, MAGEF1, PPP1CC, GLO1, PROK2, SINHCAF, SLC16A9, PUM1, PAICSP5, BCL9, ZBED10P, AC007253.1, GSTM3P1, STRBP, RAB39B, STRADB, UBB, CLCN4, HNRNPA1, RBM11, ZBTB10, NUP205, RPS18,
LMTK3, EPB41L5, BDH2, SALL2, PLS1, RP11-132G19.3, SCAMP5, CCDC169-SOHLH2, ZNF24, PFKM, EFNA3, GPRASP1, SORL1, CSRNP3, STK26, HSPE1-MOB4, TRIM37, JPH3, MORF4L2, HS6ST2, CPNE9, FANCL, YWHAE, KLHL12, LIN28B,
MMADHC, MRPS35, HSP90AB1, PPM1L, ATP5PO, WSCD1, ADCY1, EIF4B, SMIM10L2B, GDI2, TIA1, ABCB7, SCML2, CH507-9B2.3, METAP1, KCNJ4, SF3B6, DIS3, OXR1, TMEM59L, SPINK2, TULP3P1, RNF34, RADX, IGF2BP1,
RALGAPA1, KIF5C, ECH1, FAT3, RBM6, YTHDF2, SNAP25, FAM131B, USP44, TDP2, COX11, MRPS27, API5, KLHL4, ARHGAP42, RP11-611L7.2, WDCP, KDM6A, PATZ1, GDAP1, PJA2, ITM2A, NUDT10, TAF7, AFDN,
CAND1, ADGRL1, NDRG4, ZNF260, IDH1, SLC38A1, DSG2, MIS12, RP11-300I6.5, XPR1, AC018880.2, SSBP1, RACK1, POU4F1, CTD-2555K7.1, CENPV, AEN, NUDT12, ENPP5, HNRNPFP1, SCD, KIFAP3, RPL21P121, FEM1B, CPVL
